Gene list: coffin-lowry syndrome
Species: Homo sapiens
Database: Harmonizome dataset DISEASES Text-mining Gene-Disease Association Evidence Scores
Description: OMIM mapping confirmed by DO. [SN]. (Human Disease Ontology, DOID_3783)
Set type: disease
Association: gene-disease associations from automated text-mining of biomedical literature
Measurement: association by text-mining

Genes (70):
- RPS6KA3 (ribosomal protein S6 kinase A3)
- RPS6KA1 (ribosomal protein S6 kinase A1)
- PDHA1 (pyruvate dehydrogenase E1 subunit alpha 1)
- RIT1 (Ras like without CAAX 1)
- RASA2 (RAS p21 protein activator 2)
- SKP1 (S-phase kinase associated protein 1)
- NEK4 (NIMA related kinase 4)
- MAPKAP1 (MAPK associated protein 1)
- RPS6KA6 (ribosomal protein S6 kinase A6)
- RPS6KA5 (ribosomal protein S6 kinase A5)
- ATF4 (activating transcription factor 4)
- RPS6 (ribosomal protein S6)
- GLRA2 (glycine receptor alpha 2)
- GRIA2 (glutamate ionotropic receptor AMPA type subunit 2)
- PHKA2 (phosphorylase kinase regulatory subunit alpha 2)
- PLD1 (phospholipase D1)
- PQBP1 (polyglutamine binding protein 1)
- ATRX (ATRX chromatin remodeler)
- CREB1 (cAMP responsive element binding protein 1)
- KDM5C (lysine demethylase 5C)
- PHEX (phosphate regulating endopeptidase X-linked)
- MAPK11 (mitogen-activated protein kinase 11)
- OPHN1 (oligophrenin 1)
- HOXB4 (homeobox B4)
- POU3F4 (POU class 3 homeobox 4)
- SLC6A8 (solute carrier family 6 member 8)
- S100G (S100 calcium binding protein G)
- DLG3 (discs large MAGUK scaffold protein 3)
- FOS (Fos proto-oncogene, AP-1 transcription factor subunit)
- GNMT (glycine N-methyltransferase)
- SHANK3 (SH3 and multiple ankyrin repeat domains 3)
- BAD (BCL2 associated agonist of cell death)
- SLC16A2 (solute carrier family 16 member 2)
- LRPAP1 (LDL receptor related protein associated protein 1)
- GK (glycerol kinase)
- NDP (norrin cystine knot growth factor NDP)
- CHM (CHM Rab escort protein)
- KAT2B (lysine acetyltransferase 2B)
- SRF (serum response factor)
- SP7 (Sp7 transcription factor)
- MAP2K1 (mitogen-activated protein kinase kinase 1)
- GRPR (gastrin releasing peptide receptor)
- AFF2 (ALF transcription elongation factor 2)
- AMELX (amelogenin X-linked)
- NF1 (neurofibromin 1)
- KAT5 (lysine acetyltransferase 5)
- SOX10 (SRY-box transcription factor 10)
- HSF1 (heat shock transcription factor 1)
- LAX1 (lymphocyte transmembrane adaptor 1)
- EDN3 (endothelin 3)
- RNASE2 (ribonuclease A family member 2)
- CREBBP (CREB binding lysine acetyltransferase)
- H2AC20 (H2A clustered histone 20)
- H2AC19 (H2A clustered histone 19)
- H2AC18 (H2A clustered histone 18)
- COL2A1 (collagen type II alpha 1 chain)
- ATM (ATM serine/threonine kinase)
- EDNRB (endothelin receptor type B)
- WRN (WRN RecQ like helicase)
- SP1 (Sp1 transcription factor)
- MITF (melanocyte inducing transcription factor)
- PAX3 (paired box 3)
- TAT (tyrosine aminotransferase)
- PTER (phosphotriesterase related)
- PAX6 (paired box 6)
- GJB2 (gap junction protein beta 2)
- TSC2 (TSC complex subunit 2)
- EGR1 (early growth response 1)
- H2AX (H2A.X variant histone)
- RUNX2 (RUNX family transcription factor 2)
